Organism: Caenorhabditis elegans
Source: Alliance of Genome Resources disease annotations
Evidence codes: IEA electronic annotation

Associated genes (1):
- trx-2 (Thioredoxin;putative thioredoxin-2): implicated via orthology, IEA based on TXN2 (Hsa)

Disease: combined oxidative phosphorylation deficiency 29
A combined oxidative phosphorylation deficiency that has material basis in homozygous or compound heterozygous mutation in the TXN2 gene on chromosome 22q12.3.
Identifier: DOID:0111501
Synonyms: COXPD29; TXN2-RELATED CONDITION
Parent terms: is a autosomal recessive disease; is a combined oxidative phosphorylation deficiency
